Organism: Mus musculus
Source: Gene Ontology annotations
Aspect: molecular function
Evidence codes: IBA biological aspect of ancestor

Genes annotated directly (2):
- Rbm41 (RNA binding motif protein 41): enables, IBA
- Rnpc3 (RNA-binding region (RNP1, RRM) containing 3): enables, IBA

GO term: U12 snRNA binding
Binding to a U12 small nuclear RNA (U12 snRNA).
Identifier: GO:0030626
Parent terms: is a snRNA binding
